GO term: leukocyte adhesive activation
Species: Rattus norvegicus
Database: Gene Ontology annotations
Description: The activation of loosely bound or rolling leukocytes by signals displayed on blood vessel endothelial cells, which is typically the second step in cellular extravasation.
Identifier: GO:0050902
Synonyms: leukocyte adhesive triggering
Parent terms: is a leukocyte activation; part of cellular extravasation
Aspect: biological process
Evidence codes: ISO sequence orthology

Genes annotated directly (1):
- Selplg (selectin P ligand): involved in, ISO
